Organism: Danio rerio
Source: Alliance of Genome Resources disease annotations
Evidence codes: IEA electronic annotation

Associated genes (2):
- kif1ab (kinesin family member 1Ab): implicated via orthology, IEA based on KIF1A (Hsa)
- kif1aa (kinesin family member 1Aa): implicated via orthology, IEA based on KIF1A (Hsa)

Disease: hereditary spastic paraplegia 30B
A hereditary spastic paraplegia 30 that has material basis in homozygous mutation in the KIF1A gene on chromosome 2q37.
Identifier: DOID:0070646
Synonyms: autosomal recessive spastic paraplegia 30; autosomal recessive spastic paraplegia 30B; SPG30B
Parent terms: is a autosomal recessive disease; is a hereditary spastic paraplegia 30
